Organism: Homo sapiens
Source: Enrichr library PFOCR Pathways 2023
Set type: genes read from a pathway figure of a published paper
Resource: https://pfocr.wikipathways.org/

Genes (10):
FLNB, FH, C5, C2, C3, MASP1, TCN1, C4B, C4A, MASP2

Gene list: PMC2704572 F2
Study: PMC2704572
